Organism: Homo sapiens
Source: Gene Ontology annotations
Aspect: biological process
Evidence codes: IDA direct assay; IEA electronic annotation; IGI genetic interaction; IMP mutant phenotype; ISS sequence or structural similarity

Genes annotated directly (20):
- MIR448 (microRNA 448): involved in, IDA PMID:28799067
- MIR143 (microRNA 143): involved in, IDA (results in movement of smooth muscle cell of the pulmonary artery) PMID:26311719
- ADAMTS1 (ADAM metallopeptidase with thrombospondin type 1 motif 1): involved in, IGI with RNAcentral:URS00003A19A3_9606 PMID:28890348
- MIR499A (microRNA 499a): involved in, IDA (results in movement of aortic smooth muscle cell) PMID:26184978
- DOCK7 (dedicator of cytokinesis 7): involved in, IMP PMID:22158624
- MIR302C (microRNA 302c): acts upstream of, IMP (occurs in smooth muscle cell of the pulmonary artery) PMID:22988237
- MIR451A (microRNA 451a): involved in, IDA (occurs in pulmonary artery) PMID:25006399
- XBP1 (X-box binding protein 1): involved in, IDA PMID:26315405
- DOCK4 (dedicator of cytokinesis 4): involved in, IMP PMID:22158624
- DOCK5 (dedicator of cytokinesis 5): involved in, IMP PMID:22158624
- IGFBP5 (insulin like growth factor binding protein 5): involved in, IGI with RNAcentral:URS00001E3523_9606 (results in movement of aortic smooth muscle cell) PMID:29016699
- PDGFB (platelet derived growth factor subunit B): involved in, IDA PMID:12070119; IDA (results in movement of smooth muscle cell of the pulmonary artery) PMID:19088079; IDA (results in movement of aortic smooth muscle cell; part of platelet-derived growth factor receptor signaling pathway) PMID:23554459
- MIR26A1 (microRNA 26a-1): involved in, IMP (results in movement of aortic smooth muscle cell) PMID:20857419
- FGF9 (fibroblast growth factor 9): involved in, ISS (part of cellular response to platelet-derived growth factor stimulus)
- MIR135B (microRNA 135b): involved in, IDA (results in movement of aortic smooth muscle cell) PMID:26184978
- MIR20A (microRNA 20a): involved in, IDA (results in movement of smooth muscle cell of the pulmonary artery) PMID:25447536
- MIR21 (microRNA 21): involved in, IMP (occurs in pulmonary artery) PMID:20693317; IMP (occurs in pulmonary artery; happens during cellular response to hypoxia) PMID:20693317; IMP (occurs in femoral artery) PMID:21817107; ISS (occurs in aorta; part of cellular response to platelet-derived growth factor stimulus)
- NR4A3 (nuclear receptor subfamily 4 group A member 3): involved in, IGI with RNAcentral:URS000075DB2F_9606 (results in movement of aortic smooth muscle cell; part of platelet-derived growth factor receptor signaling pathway) PMID:23554459
- MIR146A (microRNA 146a): acts upstream of, IMP (occurs in aortic smooth muscle cell) PMID:30779466
- MIR221 (microRNA 221): involved in, IMP (occurs in smooth muscle cell of the pulmonary artery; part of platelet-derived growth factor receptor signaling pathway) PMID:19088079

Genes annotated directly: involved in, IEA (7):
DDR2, FAT1, MAP3K7, MDM2, PAK1, SSH1, TERT

Shown not to apply (1):
- XBP1 : involved in, IDA PMID:26315405

GO term: positive regulation of vascular associated smooth muscle cell migration
Any process that activates or increases the frequency, rate or extent of vascular associated smooth muscle cell migration.
Identifier: GO:1904754
Synonyms: positive regulation of vascular smooth muscle cell migration; up regulation of vascular associated smooth muscle cell migration; up regulation of vascular smooth muscle cell migration; up-regulation of vascular associated smooth muscle cell migration; up-regulation of vascular smooth muscle cell migration; upregulation of vascular associated smooth muscle cell migration
Parent terms: is a positive regulation of smooth muscle cell migration; is a regulation of vascular associated smooth muscle cell migration
Regulates: positively regulates vascular associated smooth muscle cell migration
